microRNA set: Gm12184
Species: Mus musculus
Database: miEAA, NPInter mature

microRNAs (3):
- mmu-miR-876-3p
- mmu-miR-140-3p
- mmu-miR-142a-3p
